# embryonic organ morphogenesis

Organism: Bos taurus
Source: Gene Ontology annotations
Aspect: biological process
Evidence codes: IEA electronic annotation

Morphogenesis, during the embryonic phase, of a tissue or tissues that work together to perform a specific function or functions. Morphogenesis is the process in which anatomical structures are generated and organized. Organs are commonly observed as visibly distinct structures, but may also exist as loosely associated clusters of cells that work together to perform a specific function or functions.

Genes annotated directly: involved in, IEA (4):
- FGFR2 (fibroblast growth factor receptor 2)
- NEUROD1 (neuronal differentiation 1)
- NIPBL (NIPBL cohesin loading factor)
- NOG (noggin)

Further genes annotated to more specific terms (86):
- GATA4 (GATA binding protein 4)
- MYO6 (myosin VI)
- FOXL2 (forkhead box L2)
- PDGFRA (platelet derived growth factor receptor alpha)
- FOXF1 (forkhead box F1)
- HOXD3 (homeobox D3)
- HOXA3 (homeobox A3)
- TBX2 (T-box transcription factor 2)
- DYNC2I1 (dynein 2 intermediate chain 1)
- HES1 (hes family bHLH transcription factor 1)
- DVL1 (dishevelled segment polarity protein 1)
- NPHP3 (nephrocystin 3)
- ID2 (inhibitor of DNA binding 2)
- HOXB4 (homeobox B4)
- DVL2 (dishevelled segment polarity protein 2)
- SOD1 (superoxide dismutase 1)
- DSCAML1 (DS cell adhesion molecule like 1)
- PROX1 (prospero homeobox 1)
- TIFAB (TIFA inhibitor)
- NOTCH2 (notch receptor 2)
- SOBP (sine oculis binding protein homolog)
- MFAP2 (microfibril associated protein 2)
- STRA6 (signaling receptor and transporter of retinol STRA6)
- SIX3 (SIX homeobox 3)
- HOXA1 (homeobox A1)
- GJA1 (gap junction protein alpha 1)
- PRKRA (protein activator of interferon induced protein kinase EIF2AK2)
- MESP1 (mesoderm posterior bHLH transcription factor 1)
- LRIG1 (leucine rich repeats and immunoglobulin like domains 1)
- ATP6V1B1 (ATPase H+ transporting V1 subunit B1)
- PPP1R35 (protein phosphatase 1 regulatory subunit 35)
- TH (tyrosine hydroxylase)
- MICAL2 (microtubule associated monooxygenase, calponin and LIM domain containing 2)
- FBN2 (fibrillin 2)
- HOXA11 (homeobox A11)
- EIF4A3 (eukaryotic translation initiation factor 4A3)
- NECTIN3 (nectin cell adhesion molecule 3)
- MEF2C (myocyte enhancer factor 2C)
- LRIG3 (leucine rich repeats and immunoglobulin like domains 3)
- OSR1 (odd-skipped related transcription factor 1)
- SPARC (secreted protein acidic and cysteine rich)
- SLC44A4 (solute carrier family 44 member 4)
- TCF21 (transcription factor 21)
- COL2A1 (collagen type II alpha 1 chain)
- SIX2 (SIX homeobox 2)
- TWIST1 (twist family bHLH transcription factor 1)
- TBX20 (T-box transcription factor 20)
- EDNRA (endothelin receptor type A)
- OSR2 (odd-skipped related transciption factor 2)
- CRB2 (crumbs cell polarity complex component 2)
- PLS1 (plastin 1)
- FOXH1 (forkhead box H1)
- KCNQ1 (potassium voltage-gated channel subfamily Q member 1)
- DNAAF1 (dynein axonemal assembly factor 1)
- RYR2 (ryanodine receptor 2)
- SOX17 (SRY-box transcription factor 17)
- PHACTR4 (phosphatase and actin regulator 4)
- FZD5 (frizzled class receptor 5)
- MTHFD1L (methylenetetrahydrofolate dehydrogenase (NADP+ dependent) 1 like)
- HOXC9 (homeobox C9)
- CCDC40 (coiled-coil domain 40 molecular ruler complex subunit)
- NEUROG1 (neurogenin 1)
- HOXC11 (homeobox C11)
- OTOP1 (otopetrin 1)
- HOXD11 (homeobox D11)
- NOTCH1 (notch receptor 1)
- EFEMP1 (EGF containing fibulin extracellular matrix protein 1)
- MFAP5 (microfibril associated protein 5)
- MYO3B (myosin IIIB)
- HOXD9 (homeobox D9)
- NECTIN1 (nectin cell adhesion molecule 1)
- EPHB2 (EPH receptor B2)
- CHD7 (chromodomain helicase DNA binding protein 7)
- DLL1 (delta like canonical Notch ligand 1)
- TPRN (taperin)
- HIPK2 (homeodomain interacting protein kinase 2)
- ENG (endoglin)
- SMO (smoothened, frizzled class receptor)
- MEGF8 (multiple EGF like domains 8)
- FOXF2 (forkhead box F2)
- VANGL2 (VANGL planar cell polarity protein 2)
- WHRN (whirlin)
- IHH (Indian hedgehog signaling molecule)
- TFAP2A (transcription factor AP-2 alpha)
- TMIE (transmembrane inner ear)
- IRX5 (iroquois homeobox 5)

Identifier: GO:0048562
Parent terms: is a animal organ morphogenesis; is a embryonic morphogenesis; part of embryonic organ development
Child terms with annotated genes: embryonic heart tube morphogenesis (23); ear morphogenesis (29); embryonic eye morphogenesis (16); embryonic digestive tract morphogenesis (5); notochord morphogenesis (2); embryonic skeletal system morphogenesis (22)
